Organism: Mus musculus (genes given as human orthologs)
Source: Harmonizome dataset MPO Gene-Phenotype Associations
Set type: phenotype
Association: gene-phenotype associations from phenotyping studies of knockout mice
Measurement: association by various assays depending on phenotype

Genes (169):
GNPAT, CLN8, SLC4A3, DLX1, LAMA2, SLX4, HOXB3, VCL, DLX5, GUCY1A1, TCOF1, REG1B, ZIC3, BDNF, OTX2, FYN, KCNJ10, SOD2, VEGFA, DCC, TUBB3, PXDN, IGF1, LMX1A, PHOX2B,
SEMA3A, GPR143, UNC5C, MMP14, ADGRG6, EFNB1, VSX2, OPA1, SOX2, CYP26A1, OTULIN, MNX1, CHD7, MCOLN1, BMP4, NMNAT2, TASP1, POMGNT1, TBX1, SCRIB, EBF2, KIF14, OPA3, SLC5A3, PAX6,
VAX1, MYH10, SIRT1, GDF15, TDRD7, SMAD1, FKRP, DST, GFRA1, FOXF2, MT-ND6, ALDH1A2, NTRK3, ERBB4, NR2E1, GABRB3, VAX2, PLXNA3, NAV2, EDNRA, MITF, NRP1, ARHGAP35, CNTN4, GDF6,
HOXA2, BCL2, COL4A1, HOXA1, LMX1B, NDUFS4, POU4F2, PLXNA4, PDE6B, KLF7, ZEB1, TP53, RAX, GRIN1, TFAP2A, EGR2, TBX10, SLC1A1, KMT2A, PHOX2A, FGF10, GAP43, NR6A1, LGALS1, SCYL1,
SIX1, SLC17A5, NEUROG2, EYA1, NEUROG1, PRSS56, ATP8A2, ATP2B2, TBCE, FBLN1, NTRK2, DLX2, EN1, BARHL2, ANK2, NRG1, GLI3, SIX6, POLG2, NPC1, CACNA1D, BBS4, FA2H, PAX2, NPR2,
CLCN7, CISD2, CNGA2, DNASE1L2, MAL, NRP2, PLP1, ERBB3, ZNF423, RYBP, SOD1, HRK, GBX2, HOXA3, MEGF8, MTERF4, SEMA3F, GRB2, TFB1M, TFAM, NKX6-2, SCN1B, HOXB1, SH2D3C, SMOC1,
LMO4, RELA, RPL24, CDK5, POU4F1, NEO1, ERBB2, MAPK8IP3, NKX2-8, PRKAB1, HOXB2, SPTBN4, SLC1A3, CERS2, EPHB1, SALL3, GDF11, ATOH7, RXRA

Gene list: abnormal cranial nerve morphology
any structural anomaly of any of the twelve nerves that emerge from the cranium as opposed to the spinal nerves (Mammalian Phenotype Ontology, MP_0001056)
Link: http://www.informatics.jax.org/searches/Phat.cgi?id=MP:0001056
